# TG(20:2n6/16:0/22:6(4Z,7Z,10Z,13Z,16Z,19Z))

Organism: Homo sapiens
Source: Harmonizome dataset HMDB Metabolites of Enzymes
Set type: metabolite
Association: protein-metabolite associations by manual literature curation
Measurement: association by literature curation

Genes (34):
PLB1, PNPLA4, DGAT2, LIPE, LIPG, SLC27A1, PNLIP, CPT1B, LIPC, CPT1A, APOC3, MOGAT3, CETP, APOE, APOA4, DGAT1, CEL, PNLIPRP2, APOA1, MOGAT1, PNLIPRP1, MOGAT2, CD36, APOA5, P4HB,
CES1, CPT2, MGLL, LPL, MTTP, LIPF, LIPA, APOB, PNPLA3

Link: http://www.hmdb.ca/metabolites/HMDB53301
